Cell type: Epiblast, Embryos
Species: Mus musculus
Database: singleCellBase
Papers: A single-cell molecular map of Mouse gastrulation and early organogenesis
Tissue: Embryos

Markers, PMID 30787436 (2):
- Utf1 (undifferentiated embryonic cell transcription factor 1)
- Dnmt3b (DNA methyltransferase 3B)
